Organism: Canis lupus familiaris
Source: Gene Ontology annotations
Aspect: biological process
Evidence codes: IBA biological aspect of ancestor; IEA electronic annotation; ISS sequence or structural similarity

Genes annotated directly (7):
- ARK2C (arkadia (RNF111) C-terminal like ring finger ubiquitin ligase 2C): involved in, IBA; IEA
- ELAPOR2 (endosome-lysosome associated apoptosis and autophagy regulator family member 2): involved in, IBA; IEA
- FBXL15 (F-box and leucine rich repeat protein 15): involved in, ISS; IEA
- FKBP8 (FKBP prolyl isomerase 8): involved in, IBA
- KCP (kielin cysteine rich BMP regulator): involved in, IBA; IEA
- NGLY1 (N-glycanase 1): involved in, IBA
- PPP1R8 (protein phosphatase 1 regulatory subunit 8): involved in, IBA

Genes annotated directly: involved in, IEA (12):
- NOTCH1 (notch receptor 1)
- NUMA1 (nuclear mitotic apparatus protein 1)
- CDH5 (cadherin 5)
- CRB2 (crumbs cell polarity complex component 2)
- BMP4 (bone morphogenetic protein 4)
- GDF5 (growth differentiation factor 5)
- ENG (endoglin)
- SOX11 (SRY-box transcription factor 11)
- GDF2 (growth differentiation factor 2)
- ILK (integrin linked kinase)
- SCUBE3 (signal peptide, CUB domain and EGF like domain containing 3)
- CCN1 (cellular communication network factor 1)

GO term: positive regulation of BMP signaling pathway
Any process that activates or increases the frequency, rate or extent of BMP signaling pathway activity.
Identifier: GO:0030513
Synonyms: positive regulation of BMP signalling pathway; positive regulation of bone morphogenetic protein signaling pathway; positive regulation of bone morphogenetic protein signalling pathway; up regulation of BMP signaling pathway; up-regulation of BMP signaling pathway; upregulation of BMP signaling pathway
Parent terms: is a regulation of BMP signaling pathway; is a positive regulation of transmembrane receptor protein serine/threonine kinase signaling pathway
Regulates: positively regulates BMP signaling pathway
